Relations of Homo sapiens RAB42 in curated interaction databases, through Pathway Commons

RAB42 interacts with NTAQ1 (IntAct/BioGRID) [PMID 32296183].